# AFURESERTIB

Organism: Homo sapiens
Source: DGIdb

Targets (4):
- AKT1 (AKT serine/threonine kinase 1): inhibitor; ChEMBL, GuideToPharmacology, TTD
- AKT2 (AKT serine/threonine kinase 2): inhibitor; ChEMBL, GuideToPharmacology
- AKT3 (AKT serine/threonine kinase 3): inhibitor; ChEMBL, GuideToPharmacology, TTD
- PIK3CA (phosphatidylinositol-4,5-bisphosphate 3-kinase catalytic subunit alpha): JAX-CKB
